Organism: Rattus norvegicus
Source: Gene Ontology annotations
Aspect: biological process
Evidence codes: ISO sequence orthology

Genes annotated directly (1):
- Cxcl6 (C-X-C motif chemokine ligand 6): acts upstream of or within, ISO

GO term: regulation of neutrophil mediated killing of gram-negative bacterium
Any process that modulates the rate, frequency or extent of neutrophil mediated killing of a gram-negative bacterium, the directed killing of a gram-negative bacterium by a neutrophil.
Identifier: GO:0070951
Parent terms: is a regulation of neutrophil mediated killing of bacterium
Regulates: regulates neutrophil-mediated killing of gram-negative bacterium
